Tat protein binding (GO:0030957)
Mus musculus, miEAA, GO Annotations indirect mature

microRNAs (24):
mmu-miR-124-3p, mmu-miR-124-5p, mmu-miR-136-5p, mmu-miR-181a-5p, mmu-miR-181b-5p, mmu-miR-181c-5p, mmu-miR-181d-5p, mmu-miR-1929-5p, mmu-miR-1958, mmu-miR-1968-5p, mmu-miR-1a-3p, mmu-miR-206-3p, mmu-miR-26a-5p, mmu-miR-3102-3p, mmu-miR-324-3p, mmu-miR-329-3p, mmu-miR-34a-3p, mmu-miR-34a-5p, mmu-miR-362-3p, mmu-miR-377-3p, mmu-miR-466f-3p, mmu-miR-466i-3p, mmu-miR-5135, mmu-miR-543-3p
